Organism: Homo sapiens
Source: Harmonizome dataset GO Biological Process Annotations 2025
Set type: biological process
Association: gene-biological process associations from curated gene annotations
Measurement: association by literature curation

Genes (7):
PCCA, PCCB, OXSM, MCEE, ACSM1, CRAT, ACOT4

Gene set: short-chain fatty acid metabolic process
The chemical reactions and pathways involving fatty acids with a chain length of less than C6. (Gene Ontology, GO_0046459)
Link: http://amigo.geneontology.org/amigo/term/GO:0046459
